serine-type peptidase activity
Gallus gallus, Gene Ontology annotations

Catalysis of the hydrolysis of peptide bonds in a polypeptide chain by a catalytic mechanism that involves a catalytic triad consisting of a serine nucleophile that is activated by a proton relay involving an acidic residue (e.g. aspartate or glutamate) and a basic residue (usually histidine).

Identifier: GO:0008236
Parent terms: is a peptidase activity; is a serine hydrolase activity
Child terms with annotated genes: serine-type endopeptidase activity (118); serine-type exopeptidase activity (6)
Aspect: molecular function
Evidence codes: IBA biological aspect of ancestor; IEA electronic annotation; ISS sequence or structural similarity

Genes annotated directly (2):
- RELN (reelin): enables, IEA; ISS
- ST14 (suppression of tumorigenicity 14): enables, IBA; IEA

Genes annotated directly: enables, IEA (33):
- LOC424109 (alpha-aspartyl dipeptidase)
- HTRA3 (HtrA serine peptidase 3)
- IMMP2L (inner mitochondrial membrane peptidase subunit 2)
- PCSK5 (proprotein convertase subtilisin/kexin type 5)
- PRSS55 (protease, serine 55)
- MBTPS1 (membrane bound transcription factor peptidase, site 1)
- APEH (acylaminoacyl-peptide hydrolase)
- GDF2 (growth differentiation factor 2)
- ENDOU (endonuclease, poly(U) specific)
- FAP (fibroblast activation protein alpha)
- DPP9 (dipeptidyl peptidase 9)
- GZMA (granzyme A)
- HTRA1 (HtrA serine peptidase 1)
- APEHL (acylaminoacyl-peptide hydrolase like)
- TMPRSS7 (transmembrane serine protease 7)
- IMMP1L (inner mitochondrial membrane peptidase subunit 1)
- PCSK9 (proprotein convertase subtilisin/kexin type 9)
- PCSK7 (proprotein convertase subtilisin/kexin type 7)
- PCSK6 (proprotein convertase subtilisin/kexin type 6)
- PCSK2 (proprotein convertase subtilisin/kexin type 2)
- DPP4 (dipeptidyl peptidase 4)
- TPP2 (tripeptidyl peptidase 2)
- LOC101748744 (serine protease 23-like)
- DPP10 (dipeptidyl peptidase like 10)
- DPP6 (dipeptidyl peptidase like 6)
- PREP (prolyl endopeptidase)
- DPP8 (dipeptidyl peptidase 8)
- FURIN (furin, paired basic amino acid cleaving enzyme)
- PCSK1 (proprotein convertase subtilisin/kexin type 1)
- A0A8V0XF68
- HTRA2 (HtrA serine peptidase 2)
- TPP1 (tripeptidyl peptidase 1)
- PREPL (prolyl endopeptidase-like)

Genes annotated directly: enables, IBA (11):
TMPRSS6 KLKB1 TMPRSS13 TMPRSS11D LOC121108149 TMPRSS3 TMPRSS12 TMPRSS15 TMPRSS11F TMPRSS9 CFI

Further genes annotated to more specific terms (84):
TYSND1, DPP7, ACRL, A0A8V1API4, MASP2, LOC418421, F2, LOC424748, TMPRSS2, SCPEP1, PROZ, OVCH2, PRSS2, CTRC, PAMR1, TMPRSS5, LOC768817, SEC11C, PRRG3, F12, HABP2, GZMK, F7, CFD, RHBDL1,
LOC121106429, TMPRSS4, PRSS35, CORIN, A0A8V0Z537, LONP1, LOC428593, LOC101750376, CELA2A, LOC107049069, A0A8V0ZTX9, Q90628, LOC121108718, C1S, F10, LOC107054567, UBAC2, LONP2, CTSC, A0A8V0ZXT9, CELA3B, A0A8V0ZYE0, NTL, PRSS23, C1R,
RHBDL3, CTSH, RHBDD1, PRCP, KLK7, SEC11A, A0A8V0Y7Y2, LOC121107389, PARL, LOC121106428, PROC, CELA1, CTSA, RHBDF1, CTSG, PLG, PLAU, F3, ACR, CSMD3, C2, A0A8V0ZWW0, PLAT, F9, CTRL,
PRSS12, PRRG4, PRSS3, LOC100858579, PRSS57, MASP1, A0A8V0ZU57, LOC107051160, GZMM
